Organism: Homo sapiens
Source: MSigDB 2026.2.Hs, GO biological process

Members (26):
FIGNL1 SHLD1 KMT5A CSNK2A1 POLQ SHLD2 KLHL15 RIF1 ABL1 FBH1 UBQLN4 PLK1 FIRRM TP53BP1 MAGEF1 MAD2L2 CGAS RADX SHLD3 SMCHD1 KAT5 PARPBP C1QBP SENP3 FANCB
HELB

Set: GOBP_NEGATIVE_REGULATION_OF_DOUBLE_STRAND_BREAK_REPAIR_VIA_HOMOLOGOUS_RECOMBINATION
negative regulation of double-strand break repair via homologous recombination
Exact source: GO:2000042
